Organism: Gallus gallus
Source: Gene Ontology annotations
Aspect: biological process
Evidence codes: IBA biological aspect of ancestor; IEA electronic annotation; TAS traceable author statement

Genes annotated directly (3):
- A0A8V0XN35: involved in, IBA; IEA
- SBDS (SBDS ribosome maturation factor): involved in, IEA
- IL8L2 (interleukin 8 like 2): involved in, TAS PMID:16430960

Further genes annotated to more specific terms (41):
CCL30B, ALOX5, LGALS3, A0A8V0XMR8, IL17RC, KIT, ITGB2, GAS6, CCL31, CH25H, CATH1, TSTD1, CCLI8, A0A8V0ZS95, CXCRL, IL8L1, PIKFYVE, SLC12A2, CCL29, FLT1, CXCL13L3, MSMP, CXCL13, SYK, DPEP1,
TAFA4, EDNRB, TRPM2, CYP7B1, IL17RA, CHGA, BSG, GBF1, EDN2, EDN3, PTPRO, TGFB2, NINJ1, ANXA1, SCG2, TNFSF11

GO term: leukocyte chemotaxis
The movement of a leukocyte in response to an external stimulus.
Identifier: GO:0030595
Synonyms: immune cell chemotaxis; leucocyte chemotaxis
Parent terms: is a leukocyte migration; is a cell chemotaxis
Child terms with annotated genes: leukocyte chemotaxis involved in inflammatory response (3); dendritic cell chemotaxis (2); monocyte chemotaxis (7); mast cell chemotaxis (2); macrophage chemotaxis (6); lymphocyte chemotaxis (8); granulocyte chemotaxis (27)
